Organism: Homo sapiens
Source: Enrichr library GlyGen Glycosylated Proteins 2022
Set type: proteins carrying a glycan
Resource: https://www.glygen.org/

Genes (171):
ACE2, ACP2, ADAM15, ADAMTS12, ADGRE2, ADGRE5, AGRN, ALCAM, AMY1C, APLP2, APOD, ART3, ASPN, ATRN, AZGP1, B3GALT6, BGN, BTN1A1, BUB1B, CALU, CD109, CD276, CD44, CD46, CD55,
CD63, CD68, CD74, CELA3B, CELSR2, CHRDL2, CLCA2, CLU, COL12A1, COL14A1, COL6A1, COL6A2, COL6A3, CPD, CPXM2, CSN1S1, CTSA, CTSC, DCN, DNAH11, DSC2, DSG2, EFNA3, EGFR, ENPP1,
ENTPD2, EPB41L3, EPCAM, EPHB3, EPHB4, ERBB3, FAM20B, FBLN2, FBN1, FBN2, FBN3, FMOD, FN1, FOLR1, FSTL1, GGT1, GGTLC1, GGTLC2, GLG1, GLT8D1, GNPTAB, GPNMB, HP, HSD11B1, HSPG2,
IGF2R, IGSF3, IGSF8, IGSF9, ITGA2, ITGA6, ITGAV, ITGB1, ITGB6, JCHAIN, KLK3, L1CAM, LAMA1, LAMA2, LAMA4, LAMA5, LAMB1, LAMB2, LAMC1, LAMP1, LAMP2, LDLR, LGALS3BP, LMAN2, LOXL3,
LPL, LRP1, LRPAP1, LTBP1, LTBP2, LTF, LUM, MAP10, MFAP4, MFGE8, MMP1, MPZ, MPZL1, MRC1, MUC6, MXRA5, NECTIN2, NECTIN4, NFASC, NPNT, OLFML3, PCDHGB1, PCDHGB2, PCDHGB4, PCDHGB5,
PCDHGB7, PDGFRL, PEAK1, PIGR, PIP, PLOD1, PLXNB2, PLXND1, PODXL, POSTN, PPIC, PRELP, PSAP, PTGFRN, PTK7, PTPRC, PTPRF, PXDN, QSOX1, RCN1, SCARB2, SEMA4C, SERPINA1, SERPINA3, SERPINH1,
SIRPA, SIRPB1, SLC39A6, SORL1, SORT1, SOSTDC1, SPARC, TFRC, TG, THBS1, THBS3, THSD4, TIMP1, TINAGL1, TLR2, TM9SF3, TNC, TNFSF13, TSPAN3, TUBE1, VPS13A

Gene list: G25451PN
